Gene list: apaf1
Organism: Homo sapiens
Source: Harmonizome dataset GeneRIF Biological Term Annotations
Set type: biological term
Association: gene-biological term associations from literature-supported statements describing functions of genes
Measurement: association by literature curation
apoptotic peptidase activating factor 1. This gene encodes a cytoplasmic protein that initiates apoptosis. This protein contains several copies of the WD-40 domain, a caspase recruitment domain (CARD), and an ATPase domain (NB-ARC). Upon binding cytochrome c and dATP, this protein forms an oligomeric apoptosome. The apoptosome binds and cleaves caspase 9 preproprotein, releasing its mature, activated form. Activated caspase 9 stimulates the subsequent caspase cascade that commits the cell to apoptosis. Alternative splicing results in several transcript variants encoding different isoforms. [provided by RefSeq, Jul 2008] (NCBI Entrez Gene Database, 317)

Genes (40):
AIP, AKT1, ANP32A, APAF1, APIP, BAD, BCL2, BCL2L1, BID, BIRC5, CASP3, CASP9, CDKN1A, CSE1L, DAPK1, E2F1, E2F6, ENDOG, EZH2, FAS, GPI, HDAC2, HSPA4, IL24, LAMTOR5,
MCL1, NLRC4, PARP1, PRKACA, PTMA, RPS6KA1, SLC2A1, SOD1, SPARC, TP53, TPT1, XIAP, YWHAB, YWHAE, YWHAQ
